chemoattractant activity involved in axon guidance (GO:1902379)
Mus musculus, miEAA, GO Annotations indirect mature

microRNAs (5):
- mmu-miR-7b-5p
- mmu-miR-1192
- mmu-miR-495-3p
- mmu-miR-146a-5p
- mmu-miR-26a-5p
